Curated gene-disease associations, DisGeNET
Organism: Homo sapiens

FIBROCHONDROGENESIS 1: COL11A1
FIBROCHONDROGENESIS 2: COL11A2
FIBROSIS OF EXTRAOCULAR MUSCLES, CONGENITAL, 2: PHOX2A
FIBROSIS OF EXTRAOCULAR MUSCLES, CONGENITAL, 3A, WITH OR WITHOUT EXTRAOCULAR INVOLVEMENT: TUBB3
FIBROSIS OF EXTRAOCULAR MUSCLES, CONGENITAL, 3B (disorder): KIF21A
FIBROSIS OF EXTRAOCULAR MUSCLES, CONGENITAL, 5: COL25A1
FIBROSIS, NEURODEGENERATION, AND CEREBRAL ANGIOMATOSIS: NHLRC2
FICOLIN 3 DEFICIENCY: FCN3
FOCAL CORTICAL DYSPLASIA OF TAYLOR: MTOR, TSC1, TSC2
FOCAL CORTICAL DYSPLASIA, TYPE II, SOMATIC: MTOR
FOCAL FACIAL DERMAL DYSPLASIA 4: CYP26C1
FOCAL SEGMENTAL GLOMERULOSCLEROSIS 2: TRPC6
FOCAL SEGMENTAL GLOMERULOSCLEROSIS 3, SUSCEPTIBILITY TO: CD2AP
FOCAL SEGMENTAL GLOMERULOSCLEROSIS 4, SUSCEPTIBILITY TO: APOL1
FOCAL SEGMENTAL GLOMERULOSCLEROSIS 6: MYO1E
FOCAL SEGMENTAL GLOMERULOSCLEROSIS 7: PAX2
FOCAL SEGMENTAL GLOMERULOSCLEROSIS 8: ANLN
FOCAL SEGMENTAL GLOMERULOSCLEROSIS 9: CRB2
FOVEAL HYPOPLASIA 1: PAX6
FOVEAL HYPOPLASIA 2: SLC38A8
FOXG1 syndrome: FOXG1
FRAGILE X TREMOR/ATAXIA SYNDROME: FMR1
FRASER SYNDROME 1: FRAS1, GRIP1, FREM2
FRASER SYNDROME 2: FREM2
FRASER SYNDROME 3: GRIP1
FRAXA Syndrome: FMR1, APP, AFF2
FRAXE Syndrome: AFF2, FMR1, APP
FRAXF syndrome: TMEM185A
FRIEDREICH ATAXIA 1: FXN
FRONTOMETAPHYSEAL DYSPLASIA 1: FLNA, MAP3K7
FRONTOMETAPHYSEAL DYSPLASIA 2: MAP3K7
FRONTONASAL DYSPLASIA 2: ALX4
FRONTONASAL DYSPLASIA 3: ALX1
FRONTOTEMPORAL DEMENTIA AND/OR AMYOTROPHIC LATERAL SCLEROSIS 2: CHCHD10
FRONTOTEMPORAL DEMENTIA AND/OR AMYOTROPHIC LATERAL SCLEROSIS 3: SQSTM1
FRONTOTEMPORAL DEMENTIA AND/OR AMYOTROPHIC LATERAL SCLEROSIS 4: TBK1
FRONTOTEMPORAL DEMENTIA, CHROMOSOME 3-LINKED: CHMP2B
FRONTOTEMPORAL LOBAR DEGENERATION WITH TDP43 INCLUSIONS, GRN-RELATED: GRN
FUNDUS DYSTROPHY, PSEUDOINFLAMMATORY, OF SORSBY: TIMP3
Fabry Disease: GLA
